# Cutaneous anergy

Organism: Homo sapiens
Source: Human Phenotype Ontology gene annotations

Inability to react to a delayed hypersensitivity skin test.

Genes with this phenotype in their diseases (3):
- EPG5 (ectopic P-granules 5 autophagy tethering factor): Vici syndrome (OMIM:242840)
- JAK3 (Janus kinase 3): T-B+ severe combined immunodeficiency due to JAK3 deficiency (OMIM:600802)
- CIITA (class II major histocompatibility complex transactivator): MHC class II deficiency (OMIM:209920)

Identifier: HP:0002965
Synonyms: Absence of delayed hypersensitivity skin test; Lack of delayed skin hypersensitivity reaction
Parent terms: is a Abnormal delayed hypersensitivity skin test
